Organism: Danio rerio
Source: Alliance of Genome Resources disease annotations
Evidence codes: IEA electronic annotation

Associated genes (2):
- triobpb (TRIO and F-actin binding protein b): implicated via orthology, IEA based on TRIOBP (Hsa), Triobp (Mmu)
- triobpa (TRIO and F-actin binding protein a): implicated via orthology, IEA based on TRIOBP (Hsa), Triobp (Mmu)

Disease: autosomal recessive nonsyndromic deafness 28
An autosomal recessive nonsyndromic deafness that is characterized by prelingual onset with severe to profound, stable hearing loss and has material basis in mutation in the TRIOBP gene on chromosome 22q13.
Identifier: DOID:0110486
Synonyms: autosomal recessive deafness 28; autosomal recessive nonsyndromic hearing loss 28; DFNB28; TRIOBP-related condition; TRIOBP-related disorders
Parent terms: is a autosomal recessive nonsyndromic deafness
